Organism: Caenorhabditis briggsae
Source: WormBase anatomy annotations

Genes expressed here (1):
- Cbr-catp-1 (Protein CBR-CATP-1): WBPaper00029059

Structure: P12.p
descendent cell of P12, posterior
Identifier: WBbt:0006900
Parent terms: is a post-embryonic cell
